Organism: Sus scrofa
Source: Gene Ontology annotations
Aspect: biological process
Further genes annotated only to more specific terms: 365
Evidence codes: IEA electronic annotation

Genes annotated directly: involved in, IEA (7):
ABCG1, ESR2, NKX3-1, PTGER4, PTGFR, TGFBR2, VPS4B

GO term: response to lipid
Any process that results in a change in state or activity of a cell or an organism (in terms of movement, secretion, enzyme production, gene expression, etc.) as a result of a lipid stimulus.
Identifier: GO:0033993
Parent terms: is a response to chemical
Child terms with annotated genes: response to lipid hydroperoxide (2); response to estradiol (25); response to lipopolysaccharide (121); response to retinoic acid (35); response to vitamin D (11); response to testosterone (3); response to triglyceride (1); response to prostaglandin (12); response to sterol (16); response to steroid hormone (82); response to fatty acid (11); cellular response to lipid (285); response to bile acid (5); response to dehydroepiandrosterone (1); response to forskolin (6); response to phorbol 13-acetate 12-myristate (3)
